# Eccrine epithelioma

Organism: Homo sapiens
Source: DisGeNET, all sources
Class: Neoplastic Process

Score below 0.1, mostly text-mined (7):
PLIN2, CDKN2A, CDKN2B, EGFR, KRT19, SOX10, TP53

UMLS: C0346027
